# regulation of spermatogenesis by crem

Organism: Homo sapiens
Source: Harmonizome dataset Biocarta Pathways
Set type: pathway
Association: protein-pathway associations from curated pathways
Measurement: association by literature curation

Genes (10):
- XPO1 (exportin 1)
- GNB1 (G protein subunit beta 1)
- GNGT1 (G protein subunit gamma transducin 1)
- GNAS (GNAS complex locus)
- FHL5 (four and a half LIM domains 5)
- ADCY1 (adenylate cyclase 1)
- FSHB (follicle stimulating hormone subunit beta)
- FSHR (follicle stimulating hormone receptor)
- KIF17 (kinesin family member 17)
- CREM (cAMP responsive element modulator)

Link: http://cgap.nci.nih.gov/Pathways/BioCarta/h_cremPathway
